# dendritic shaft

Organism: Danio rerio
Source: Gene Ontology annotations
Aspect: cellular component
Evidence codes: IBA biological aspect of ancestor

Cylindric portion of the dendrite, directly stemming from the perikaryon, and carrying the dendritic spines.

Genes annotated directly (1):
- sez6a (seizure related 6 homolog a): is active in, IBA

Identifier: GO:0043198
Parent terms: is a cellular anatomical structure; part of dendrite
